Organism: Homo sapiens
Source: Human Phenotype Ontology gene annotations

Genes with this phenotype in their diseases (24):
- AIRE (autoimmune regulator): Autoimmune polyendocrinopathy type 1 (ORPHA:3453, occasional)
- CD151 (CD151 molecule (Raph blood group)): epidermolysis bullosa simplex 7, with nephropathy and deafness (OMIM:609057)
- XIAP (X-linked inhibitor of apoptosis): X-linked lymphoproliferative disease due to XIAP deficiency (ORPHA:538934, occasional)
- IRAK1 (interleukin 1 receptor associated kinase 1): Pediatric systemic lupus erythematosus (ORPHA:93552, frequent)
- COL4A3 (collagen type IV alpha 3 chain): autosomal dominant Alport syndrome (OMIM:104200); X-linked Alport syndrome (OMIM:301050)
- MYCN (MYCN proto-oncogene, bHLH transcription factor): Feingold syndrome type 1 (ORPHA:391641, occasional)
- TREX1 (three prime repair exonuclease 1): systemic lupus erythematosus (OMIM:152700)
- FCGR2A (Fc gamma receptor IIa): systemic lupus erythematosus (OMIM:152700)
- STAT4 (signal transducer and activator of transcription 4): Pediatric systemic lupus erythematosus (ORPHA:93552, frequent)
- FCGR2B (Fc gamma receptor IIb): systemic lupus erythematosus (OMIM:152700)
- COL4A4 (collagen type IV alpha 4 chain): autosomal recessive Alport syndrome (OMIM:203780); X-linked Alport syndrome (OMIM:301050)
- VPS33A (VPS33A core subunit of CORVET and HOPS complexes): mucopolysaccharidosis-plus syndrome (OMIM:617303, 4/13)
- HMOX1 (heme oxygenase 1): Heme oxygenase-1 deficiency (ORPHA:562509, occasional); heme oxygenase 1 deficiency (OMIM:614034, 1/1)
- ALMS1 (ALMS1 centrosome and basal body associated protein): Alstrom syndrome (OMIM:203800)
- CASP10 (caspase 10): autoimmune lymphoproliferative syndrome type 2A (OMIM:603909)
- SPP1 (secreted phosphoprotein 1): Pediatric systemic lupus erythematosus (ORPHA:93552, frequent)
- DNASE1 (deoxyribonuclease 1): systemic lupus erythematosus (OMIM:152700)
- MYH9 (myosin heavy chain 9): MYH9-related syndromic thrombocytopenia (ORPHA:182050, frequent)
- COL4A5 (collagen type IV alpha 5 chain): X-linked Alport syndrome (OMIM:301050)
- PLD4 (phospholipase D family member 4): Systemic Lupus Erythematosus 18 (OMIM:621369, 1/1)
- PLG (plasminogen): hypoplasminogenemia (OMIM:217090, occasional)
- LMX1B (LIM homeobox transcription factor 1 beta): Nail-patella syndrome (ORPHA:2614, occasional)
- UMOD (uromodulin): familial juvenile hyperuricemic nephropathy type 1 (OMIM:162000)
- SAT1 (spermidine/spermine N1-acetyltransferase 1): Pediatric systemic lupus erythematosus (ORPHA:93552, frequent)

Further genes annotated to more specific terms (131):
- UBAC2 (UBA domain containing 2)
- LTBP1 (latent transforming growth factor beta binding protein 1)
- DNASE1L3 (deoxyribonuclease 1L3)
- EXOC3L2 (exocyst complex component 3 like 2)
- MED12 (mediator complex subunit 12)
- LAMB2 (laminin subunit beta 2)
- LAGE3 (L antigen family member 3)
- MECP2 (methyl-CpG binding protein 2)
- MEFV (MEFV innate immunity regulator, pyrin)
- FOXP3 (forkhead box P3)
- DNASE2 (deoxyribonuclease 2, lysosomal)
- PAX2 (paired box 2)
- IL12A-AS1 (IL12A antisense RNA 1)
- KIRREL1 (kirre like nephrin family adhesion molecule 1)
- KIAA0319L (KIAA0319 like)
- ETS1 (ETS proto-oncogene 1, transcription factor)
- TRIM8 (tripartite motif containing 8)
- OAS2 (2'-5'-oligoadenylate synthetase 2)
- AVIL (advillin)
- HLA-DRB1 (major histocompatibility complex, class II, DR beta 1)
- HLA-DPA1 (major histocompatibility complex, class II, DP alpha 1)
- PPP2R5C (protein phosphatase 2 regulatory subunit B'gamma)
- ACTN4 (actinin alpha 4)
- KCTD1 (potassium channel tetramerization domain containing 1)
- SOX18 (SRY-box transcription factor 18)
- PXK (PX domain containing serine/threonine kinase like)
- FAS (Fas cell surface death receptor)
- ITGAM (integrin subunit alpha M)
- PDCD1 (programmed cell death 1)
- INF2 (inverted formin 2)
- ARHGDIA (Rho GDP dissociation inhibitor alpha)
- FASLG (Fas ligand)
- NUP205 (nucleoporin 205)
- DAAM2 (dishevelled associated activator of morphogenesis 2)
- LAMA5 (laminin subunit alpha 5)
- CD81 (CD81 molecule)
- TRPC6 (transient receptor potential cation channel subfamily C member 6)
- PKD2 (polycystin 2, transient receptor potential cation channel)
- JAK1 (Janus kinase 1)
- ANLN (anillin, actin binding protein)
- IL12A (interleukin 12A)
- LMNB2 (lamin B2)
- CFHR5 (complement factor H related 5)
- MYO1E (myosin IE)
- NUP107 (nucleoporin 107)
- WT1 (WT1 transcription factor)
- MYH11 (myosin heavy chain 11)
- C4A (complement C4A (Chido/Rodgers blood group))
- APOL1 (apolipoprotein L1)
- HLA-B (major histocompatibility complex, class I, B)
- CTLA4 (cytotoxic T-lymphocyte associated protein 4)
- IGHG1 (immunoglobulin heavy constant gamma 1 (G1m marker))
- NUP133 (nucleoporin 133)
- MIF (macrophage migration inhibitory factor)
- CRB2 (crumbs cell polarity complex component 2)
- ALDH18A1 (aldehyde dehydrogenase 18 family member A1)
- SOCS1 (suppressor of cytokine signaling 1)
- PTPRO (protein tyrosine phosphatase receptor type O)
- COQ8B (coenzyme Q8B)
- PRKCD (protein kinase C delta)
- MME (membrane metalloendopeptidase)
- NEK8 (NIMA related kinase 8)
- ARHGAP24 (Rho GTPase activating protein 24)
- GANAB (glucosidase II alpha subunit)
- CHASERR (CHD2 adjacent suppressive regulatory RNA)
- XDH (xanthine dehydrogenase)
- NUP93 (nucleoporin 93)
- CD2AP (CD2 associated protein)
- UBE2L3 (ubiquitin conjugating enzyme E2 L3)
- ZAP70 (zeta chain of T cell receptor associated protein kinase 70)
- NPHS1 (NPHS1 adhesion molecule, nephrin)
- TLR7 (toll like receptor 7)
- NPHS2 (NPHS2 stomatin family member, podocin)
- BNC2 (basonuclin zinc finger protein 2)
- COL7A1 (collagen type VII alpha 1 chain)
- IFT140 (intraflagellar transport 140)
- CCR1 (C-C motif chemokine receptor 1)
- MAGI2 (membrane associated guanylate kinase, WW and PDZ domain containing 2)
- TAPBP (TAP binding protein)
- FCGR3B (Fc gamma receptor IIIb)
- IL6 (interleukin 6)
- C1QA (complement C1q A chain)
- PTPN22 (protein tyrosine phosphatase non-receptor type 22)
- EFEMP2 (EGF-like fibulin extracellular matrix protein 2)
- KLRC4 (killer cell lectin like receptor C4)
- C4B (complement C4B (Chido/Rodgers blood group))
- MMP1 (matrix metallopeptidase 1)
- NUP85 (nucleoporin 85)
- NUP160 (nucleoporin 160)
- TNFAIP3 (TNF alpha induced protein 3)
- TNIP1 (TNFAIP3 interacting protein 1)
- ALG9 (ALG9 alpha-1,2-mannosyltransferase)
- CFI (complement factor I)
- BANK1 (B cell scaffold protein with ankyrin repeats 1)
- ERAP1 (endoplasmic reticulum aminopeptidase 1)
- IFNGR1 (interferon gamma receptor 1)
- LACC1 (laccase domain multifunctional purine nucleosidase 1)
- NUP37 (nucleoporin 37)
- DNAJB11 (DnaJ heat shock protein family (Hsp40) member B11)
- ARPC5 (actin related protein 2/3 complex subunit 5)
- PLCE1 (phospholipase C epsilon 1)
- SLC7A7 (solute carrier family 7 member 7)
- TNFSF4 (TNF superfamily member 4)
- ELN (elastin)
- FBLN5 (fibulin 5)
- DGKE (diacylglycerol kinase epsilon)
- SMARCAL1 (SNF2 related chromatin remodeling annealing helicase 1)
- CR2 (complement C3d receptor 2)
- KANK2 (KN motif and ankyrin repeat domains 2)
- IRF5 (interferon regulatory factor 5)
- BLK (BLK proto-oncogene, Src family tyrosine kinase)
- PGM3 (phosphoglucomutase 3)
- COPA (coat protein complex I subunit alpha)
- HOXA13 (homeobox A13)
- ZNFX1 (zinc finger NFX1-type containing 1)
- GAPVD1 (GTPase activating protein and VPS9 domains 1)
- JAZF1 (JAZF zinc finger 1)
- IL10 (interleukin 10)
- TBC1D8B (TBC1 domain family member 8B)
- EMP2 (epithelial membrane protein 2)
- TLR4 (toll like receptor 4)
- BICC1 (BicC family RNA binding protein 1)
- WDR19 (WD repeat domain 19)
- IL23R (interleukin 23 receptor)
- ANKFY1 (ankyrin repeat and FYVE domain containing 1)
- PKD1 (polycystin 1, transient receptor potential channel interacting)
- HLA-DPB1 (major histocompatibility complex, class II, DP beta 1)
- ALG5 (ALG5 dolichyl-phosphate beta-glucosyltransferase)
- PRTN3 (proteinase 3)
- ZMYM3 (zinc finger MYM-type containing 3)
- SLC37A4 (solute carrier family 37 member 4)

Phenotype: Nephritis
The presence of inflammation affecting the kidney.
Identifier: HP:0000123
Synonyms: Kidney inflammation
Parent terms: is a Abnormal renal physiology; is a Increased inflammatory response
Child terms with annotated genes: Glomerulonephritis (120); Pyelonephritis (24)
